Sulfurospirillum multivorans DSM 12446: curated Gene Ontology annotations
Source: UniProt-GOA
Evidence codes: IPI physical interaction

identical protein binding (molecular function, GO:0042802)
- pceA (4Fe-4S ferredoxin-type domain-containing protein): enables, IPI with UniProtKB:A0AA86ANQ3 PMID:25278505
